microRNA set: frontal suture morphogenesis
Species: Homo sapiens
Database: miEAA, miRPathDB GO Biological process mature

microRNAs (1):
hsa-miR-29b-3p
